Organism: Homo sapiens
Source: Gene Ontology annotations
Aspect: biological process
Evidence codes: TAS traceable author statement

Genes annotated directly: involved in, TAS (5):
PTK2, CAPN2, ABL1, PPP2CA, PTPN1

GO term: vascular endothelial cell response to oscillatory fluid shear stress
Any response to oscillatory fluid shear stress that occurs in a vascular endothelial cell.
Identifier: GO:0097706
Synonyms: blood vessel endothelial cell response to oscillatory fluid shear stress
Parent terms: is a vascular endothelial cell response to fluid shear stress; is a cellular response to oscillatory fluid shear stress
